effect
Homo sapiens, Harmonizome dataset GeneRIF Biological Term Annotations

Set type: biological term
Association: gene-biological term associations from literature-supported statements describing functions of genes
Measurement: association by literature curation

Genes (2763):
A1BG, ABCA1, ABCA3, ABCA4, ABCB1, ABCB4, ABCC11, ABCC2, ABCC3, ABCC6, ABCC8, ABCC9, ABCE1, ABCG1, ABCG2, ABCG5, ABCG8, ABL1, ABL2, ABRAXAS1, ACACA, ACACB, ACE, ACE2, ACHE,
ACIN1, ACKR1, ACKR4, ACKR5, ACLY, ACO1, ACP1, ACP3, ACSM3, ACTA2, ACTB, ACTN3, ACTN4, ACVR1C, ACVR2A, ACVRL1, ADA, ADAM10, ADAM12, ADAM15, ADAM17, ADAM33, ADAM9, ADAMTS1, ADAMTS13,
ADAMTS15, ADAMTS4, ADAMTS5, ADAMTS9, ADAR, ADCY5, ADCY6, ADCYAP1, ADCYAP1R1, ADD1, ADD3, ADGRE5, ADH1B, ADH1C, ADH5, ADH7, ADIPOQ, ADIPOR1, ADIPOR2, ADM, ADORA1, ADORA2A, ADORA2B, ADORA3, ADRA1A,
ADRA1B, ADRA1D, ADRA2A, ADRA2C, ADRB1, ADRB2, ADRB3, AFP, AGER, AGL, AGPAT1, AGR2, AGT, AGTR1, AGTR2, AHCY, AHCYL1, AHI1-DT, AHNAK, AHR, AHRR, AHSG, AHSP, AICDA, AIFM1,
AIMP1, AIP, AIRE, AKAP1, AKR1A1, AKR1C3, AKT1, AKT2, ALAD, ALB, ALDH1A1, ALDH1A3, ALDH2, ALDOB, ALK, ALMS1, ALOX12, ALOX15, ALOX5, ALOX5AP, ALPL, ALPP, ALX4, AMFR, AMH,
AMOT, AMPD1, AMY1A, ANGPT1, ANGPT4, ANGPTL2, ANGPTL3, ANGPTL4, ANK3, ANKH, ANKK1, ANP32A, ANXA1, ANXA11, ANXA2, ANXA5, ANXA7, AOC1, AOC3, APAF1, APBA1, APC, APCS, APEX1, APLN,
APLNR, APOA1, APOA4, APOA5, APOB, APOBEC3D, APOBEC3F, APOBEC3G, APOBR, APOC1, APOC2, APOC3, APOE, APOF, APOH, APOM, APP, APPL1, APPL2, AQP2, AQP3, AR, AREG, ARF1, ARF6,
ARFGEF1, ARHGEF12, ARHGEF17, ARIH2, ARL6IP5, ARMS2, ARNT, ARR3, ARRB2, ARSA, ARSB, ARX, AS3MT, ASAH1, ASIC3, ASIP, ATAD2, ATF1, ATF2, ATF3, ATF4, ATF6, ATG16L1, ATG2B, ATG5,
ATG7, ATM, ATN1, ATP1A1, ATP1A2, ATP2A2, ATP5F1E, ATP6V1H, ATP7A, ATP7B, ATP8B1, ATR, ATXN2, ATXN3, ATXN7, AURKA, AURKB, AVIL, AVP, AVPR1B, AXIN1, AXIN2, AXL, B2M, BABAM2,
BACE1, BACE2, BACH1, BAD, BAG1, BAG3, BAG4, BAK1, BANP, BARD1, BAX, BCAR1, BCAT1, BCAT2, BCHE, BCKDHB, BCL10, BCL11A, BCL2, BCL2A1, BCL2L1, BCL2L10, BCL2L11, BCL3, BCL6,
BCR, BDKRB1, BDKRB2, BDNF, BEST1, BGLAP, BGN, BIK, BIRC2, BIRC3, BIRC5, BLM, BLMH, BMAL1, BMF, BMI1, BMP10, BMP2, BMP4, BMP6, BMP7, BMPER, BMPR1A, BMPR1B, BNC2,
BNIP3, BRAF, BRAP, BRCA1, BRCA2, BRF1, BRINP3, BRIP1, BSG, BSN, BST2, BTBD9, BTG2, BTK, BTNL2, BTRC, BUB3, C2, C3, C4B, C5, C5AR1, C8G, C9, CA2,
CA5A, CA5B, CACNA1A, CACNA1B, CACNA1C, CACNA1G, CACYBP, CALB1, CALCA, CALD1, CALHM1, CALML5, CALR, CAMK2B, CAMK2G, CAMKK2, CAMLG, CAMP, CANX, CAP1, CAPN1, CAPN10, CAPN2, CAPN3, CARD11,
CASP1, CASP10, CASP12, CASP3, CASP7, CASP8, CASP8AP2, CASP9, CASQ1, CASR, CAT, CAV1, CAV2, CAV3, CAVIN1, CBL, CBLB, CBR1, CBS, CBX4, CCDC134, CCDC28B, CCKBR, CCL11, CCL17,
CCL18, CCL2, CCL24, CCL26, CCL3, CCL3L1, CCL4, CCL4L2, CCL5, CCL7, CCN1, CCN2, CCNA1, CCNB1, CCNB2, CCND1, CCND3, CCNE1, CCNG2, CCNL1, CCR1, CCR2, CCR3, CCR5, CCR7,
CD14, CD151, CD163, CD177, CD1A, CD1C, CD1D, CD200, CD209, CD226, CD24, CD244, CD274, CD28, CD300LF, CD33, CD34, CD36, CD4, CD40, CD40LG, CD44, CD46, CD47, CD55,
CD59, CD6, CD80, CD81, CD83, CD9, CDA, CDC25A, CDC42, CDC6, CDH1, CDH13, CDH2, CDH5, CDK2, CDK2AP1, CDK4, CDK5R1, CDKAL1, CDKN1A, CDKN1B, CDKN2A, CDKN2B, CDKN2C, CDKN2D,
CDX1, CDX2, CDY1, CEBPA, CEBPB, CELF1, CELSR2, CENPE, CENPS, CERS2, CERS4, CERS6, CES1, CETP, CFB, CFH, CFLAR, CFTR, CGA, CGB3, CGB5, CHAT, CHD3, CHD6, CHEK1,
CHEK2, CHGA, CHI3L1, CHIA, CHIT1, CHKA, CHM, CHMP4B, CHRM1, CHRM2, CHRM3, CHRNA1, CHRNA3, CHRNA4, CHRNA5, CHRNA6, CHRNA7, CHRNA9, CHRNB2, CHRNB3, CHRNB4, CHRNE, CHST6, CHUK, CIDEC,
CIITA, CILP2, CIP2A, CISH, CKB, CKMT2, CLCA2, CLCN1, CLCN2, CLCNKA, CLCNKB, CLDN1, CLDN10, CLDN2, CLDN3, CLDN4, CLDN5, CLDN6, CLEC4M, CLOCK, CLU, CMA1, CMKLR1, CNGA3, CNGB3,
CNP, CNR1, CNTF, CNTNAP2, CNTNAP5, COL10A1, COL18A1, COL1A1, COL1A2, COL2A1, COL3A1, COL4A1, COL4A3, COL6A5, COL7A1, COMMD5, COMP, COMT, COPS5, COQ10A, CP, CPB2, CPT2, CR1, CRADD,
CRB1, CRB2, CRB3, CRBN, CREB1, CREBBP, CREBZF, CREM, CRH, CRHR1, CRISP3, CRNDE, CRP, CRY2, CRYAA, CRYAB, CRYBG1, CS, CSF1, CSF1R, CSF2, CSF3, CSH1, CSH2, CSN3,
CSNK1D, CSNK2A1, CSRP2, CST3, CTBP2, CTCF, CTCFL, CTDP1, CTLA4, CTNNA3, CTNNB1, CTNND1, CTNS, CTSB, CTSC, CTSD, CTSG, CTSS, CTTN, CUL4A, CUL5, CX3CL1, CXCL10, CXCL12, CXCL13,
CXCL14, CXCL16, CXCL3, CXCL5, CXCL8, CXCL9, CXCR1, CXCR2, CXCR3, CXCR4, CYBA, CYBB, CYCS, CYLD, CYP11A1, CYP11B2, CYP17A1, CYP19A1, CYP1A1, CYP1A2, CYP1B1, CYP21A2, CYP24A1, CYP27B1, CYP2A6,
CYP2B6, CYP2C19, CYP2C8, CYP2C9, CYP2D6, CYP2E1, CYP3A4, CYP3A5, CYP4F2, CYP7A1, CYP7B1, CYSLTR1, CYTH1, CYTH2, DAB1, DAB2, DAOA, DBH, DBT, DCBLD2, DCN, DDAH1, DDIT3, DDIT4, DDR1,
DDR2, DDX20, DDX53, DEFA1, DEFB1, DEFB103B, DEFB4A, DEK, DEL22Q11.2, DERL3, DES, DGAT1, DGAT2, DHCR24, DHCR7, DHFR, DIABLO, DICER1, DIO1, DIO2, DIRAS3, DISC1, DKC1, DKK1, DKK3,
DLC1, DLG1, DLG2, DLG5, DLGAP3, DLL1, DLX3, DLX4, DMD, DMP1, DNAAF4, DNM1L, DNMT1, DNMT3A, DNMT3B, DNMT3L, DOCK4, DOK1, DPP4, DPPA3, DPYD, DPYSL3, DRAM1, DRD1, DRD2,
DRD3, DRD4, DRD5, DROSHA, DSC2, DSP, DSPP, DTNBP1, DUOX1, DUOX2, DUSP1, DUSP12, DUSP26, DUSP4, DUSP9, DYNLL1, DYRK1A, DYSF, E2F1, EBNA1BP2, ECEL1, EDA, EDN1, EDN2, EDNRA,
EDNRB, EGF, EGFR, EGLN1, EGLN2, EGLN3, EGR1, EGR2, EHD3, EIF1AX, EIF1AY, EIF2A, EIF2AK2, EIF2AK3, EIF2AK4, EIF2S1, EIF3E, EIF4E, EIF4G2, EIF5A, EIF5A2, EIF6, ELANE, ELAVL1, ELK1,
ELN, ELOVL1, ELOVL4, ELP1, EN1, ENG, ENO2, ENPP1, ENPP3, ENTPD1, EOLA1, EP300, EPAS1, EPB41L4B, EPCAM, EPHA2, EPHB3, EPHB4, EPHX1, EPO, EPOR, ERAP1, ERAP2, ERBB2, ERBB3,
ERBB4, ERCC1, ERCC2, ERCC3, ERCC4, ERCC5, ERCC6, ERCC6L, EREG, ERG, ERO1A, ERRFI1, ESM1, ESPN, ESR1, ESR2, ESRP1, ESX1, ETF1, ETFB, ETS1, ETV6, EVC, EVC2, EWSR1,
EXT2, EZH2, EZR, F10, F11, F11R, F12, F13A1, F2, F2R, F2RL1, F2RL2, F2RL3, F3, F5, F7, F8, F8A1, F9, FAAH, FABP1, FABP2, FABP3, FABP4, FABP6,
FADD, FADS1, FADS2, FAIM, FAIM2, FAM13A, FANCD2, FANCF, FAS, FASLG, FASN, FBN1, FBXO45, FBXW7, FCER1A, FCGR2A, FCGR2B, FCGR3A, FCN2, FCRL3, FDCSP, FDPS, FEN1, FERMT3, FGA,
FGB, FGF1, FGF10, FGF19, FGF2, FGF20, FGF23, FGF4, FGF5, FGF7, FGF8, FGFR1, FGFR2, FGFR3, FGFR4, FH, FHIT, FHL2, FKBP1A, FKBP1B, FKBP5, FLG, FLI1, FLII, FLNA,
FLT1, FLT3, FLT3LG, FLT4, FMO3, FMR1, FN1, FNDC5, FOLH1, FOS, FOSL1, FOXA1, FOXA2, FOXC2, FOXF2, FOXL2, FOXM1, FOXO1, FOXO3, FOXO4, FOXP3, FPR1, FPR2, FPR3, FREM3,
FRZB, FSCN1, FSHB, FSHR, FST, FSTL3, FTH1, FTL, FTO, FUCA1, FUCA2, FURIN, FUS, FXN, FYN, FZD8, G3BP1, G6PD, GAA, GABARAPL1, GABARAPL2, GABRA1, GABRA2, GABRA4, GABRB1,
GABRB3, GABRG2, GAD1, GAD2, GADD45A, GADD45GIP1, GALNS, GALR1, GALR2, GALT, GAPDH, GARIN1B, GAS6, GAST, GATA1, GATA2, GATA3, GBA1, GBA2, GBP1, GC, GCAT, GCG, GCH1, GCK,
GCKR, GCLC, GCM2, GDF15, GDF2, GDF5, GDNF, GEMIN5, GFAP, GFER, GFI1B, GFM1, GFPT1, GGCX, GGT1, GH1, GH2, GHR, GHRH, GHRL, GHSR, GIP, GIPC1, GIPR, GJA1,
GJB1, GJB2, GJB3, GJB6, GJC2, GLA, GLCE, GLI1, GLIPR1, GLO1, GLP1R, GLRA1, GLS2, GLUL, GMNN, GNAI2, GNAL, GNAQ, GNAS, GNB3, GNE, GNL3, GNLY, GNPTAB, GNRH1,
GNRHR, GOSR1, GOT1, GP1BA, GP6, GPER1, GPI, GPIHBP1, GPR143, GPR37, GPR68, GPT, GPT2, GPX1, GPX3, GRB10, GRB2, GRIK2, GRIN1, GRIN2A, GRIN2B, GRK2, GRK4, GRK5, GRM3,
GRM5, GRN, GRP, GRPR, GSC, GSDME, GSK3A, GSK3B, GSN, GSTA1, GSTA4, GSTM1, GSTO1, GSTO2, GSTP1, GSTT1, GSTT2, GSTT2B, GSTZ1, GTF2B, GUCA1A, GUCY2D, GYPA, GYS1, H19,
H2AX, H2AZ1, HABP2, HACD1, HAMP, HAS2, HAVCR1, HAVCR2, HBA1, HBB, HBEGF, HBS1L, HCAR1, HCAR2, HCP5, HCRT, HDAC1, HDAC2, HDAC3, HDAC4, HDGF, HEMGN, HEPACAM, HEPH, HES5,
HESX1, HEXA, HEXB, HEY1, HFE, HGD, HGF, HHIP, HIF1A, HIPK1, HIPK2, HIRA, HIVEP2, HIVEP3, HJV, HK1, HK2, HLA-A, HLA-B, HLA-C, HLA-DQA1, HLA-DQB1, HLA-DRB1, HLA-F, HLA-G,
HMGA2, HMGB1, HMGCR, HMMR, HMOX1, HNF1A, HNF1B, HNF4A, HNRNPA1, HNRNPF, HNRNPK, HOMEZ, HOXA1, HOXA10, HOXA6, HOXA9, HOXB9, HOXD13, HP, HPGD, HPGDS, HPRT1, HPSE, HPSE2, HR,
HRAS, HRH1, HRH2, HRH3, HRH4, HS3ST3B1, HSD11B1, HSD11B2, HSD17B10, HSD17B7, HSF1, HSF2, HSH2D, HSP90AA1, HSP90AB1, HSP90B1, HSPA1A, HSPA1B, HSPA4, HSPA5, HSPA8, HSPB1, HSPB2, HSPB8, HSPD1,
HSPE1, HSPG2, HTATIP2, HTR1A, HTR1B, HTR2A, HTR2C, HTR3A, HTR3B, HTR4, HTR5A, HTR7, HTRA1, HTRA2, HTT, HUS1, HYOU1, IAPP, IBSP, ICAM1, ICOS, ICOSLG, ID1, ID2, ID4,
IDH1, IDH2, IDO1, IER3, IFI44, IFIH1, IFIT1, IFITM1, IFNA1, IFNA2, IFNA8, IFNAR1, IFNAR2, IFNB1, IFNG, IFNGR1, IFNL1, IFNL3, IGF1, IGF1R, IGF2, IGF2BP1, IGF2BP2, IGF2R, IGFBP1,
IGFBP2, IGFBP3, IGFBP4, IGFBP5, IGFBP6, IGFBP7, IGH, IGHG2, IGSF8, IKBKB, IKBKG, IKZF1, IL10, IL10RA, IL11, IL12A, IL12B, IL12RB1, IL13, IL13RA2, IL15, IL16, IL17A, IL17RB, IL17RD,
IL18, IL18R1, IL1A, IL1B, IL1R1, IL1R2, IL1RAPL1, IL1RN, IL2, IL20, IL21, IL22, IL23A, IL23R, IL24, IL27, IL2RA, IL3, IL32, IL33, IL33R, IL37, IL4, IL4I1, IL4R,
IL6, IL6R, IL6ST, IL7, IL7R, IL9, ILK, IMPA2, IMPDH2, ING2, ING4, INHA, INHBA, INHBB, INHBC, INPP4B, INPPL1, INS, INSIG1, INSIG2, INSL3, INSM1, INSR, IRAK1, IRAK3,
IREB2, IRF1, IRF3, IRF4, IRF5, IRF6, IRF7, IRF8, IRS1, IRS2, IRX1, IRX4, ISG15, ISM1, ITGA2, ITGA2B, ITGA5, ITGA6, ITGAL, ITGAM, ITGAV, ITGB1, ITGB2, ITGB3, ITIH1,
ITIH2, ITLN1, ITM2B, ITPA, ITPR1, JAG1, JAG2, JAK1, JAK2, JAK3, JMJD1C, JPH2, JSRP1, JUN, JUND, JUP, KAT2B, KATNA1, KCNA2, KCNA4, KCNA5, KCNB1, KCNC1, KCNE1, KCNE2,
KCNE4, KCNH1, KCNH2, KCNJ11, KCNJ12, KCNJ2, KCNJ6, KCNJ8, KCNK2, KCNK3, KCNMA1, KCNMB1, KCNN3, KCNN4, KCNQ1, KCNQ2, KCNQ4, KCTD15, KDR, KEAP1, KEL, KIAA0319, KIF2C, KIF3A, KIFAP3,
KIR2DL2, KIR2DL3, KIR2DL4, KIR2DS1, KIR2DS2, KIR2DS5, KIR3DL1, KIR3DS1, KISS1, KIT, KITLG, KL, KLC1, KLF1, KLF10, KLF2, KLF4, KLF5, KLF6, KLHL1, KLHL24, KLK3, KLK7, KLK8, KLKB1,
KLRC1, KLRF1, KLRK1, KMT2A, KNG1, KPNA3, KRAS, KRT18, KSR1, KSR2, KYAT3, L2HGDH, L3MBTL1, LAMC2, LAMTOR3, LAT2, LBP, LBR, LCAT, LCE3B, LCE3C, LCK, LCN2, LCP1, LCP2,
LCT, LDLR, LEF1, LEKR1, LEP, LEPQTL1, LEPR, LETMD1, LGALS1, LGALS9, LGI1, LGMN, LGR5, LHB, LHCGR, LHX4, LIF, LILRB1, LILRB2, LILRB4, LIMK1, LIPC, LIPE, LIPG, LMAN1,
LMBR1, LMNA, LMO2, LMX1B, LOX, LOXL2, LPA, LPAR6, LPCAT1, LPIN1, LPL, LRG1, LRIG1, LRIG2, LRIG3, LRP1, LRP5, LRP6, LRP8, LRRK2, LRRTM1, LSM10, LSM11, LTA, LTB4R,
LTBP1, LTF, LUM, LYN, LYZ, MACROD1, MAD2L1, MADD, MAFB, MAFF, MAGEA1, MALT1, MAML1, MAOA, MAOB, MAP2K1, MAP2K2, MAP3K1, MAP3K3, MAP3K5, MAP3K7, MAPK1, MAPK14, MAPK3, MAPK8,
MAPK9, MAPRE3, MAPT, MARCHF1, MARCKS, MASP1, MAST1, MAST2, MATN1, MAX, MB, MBD4, MBL2, MBNL1, MBOAT4, MBP, MC1R, MC2R, MC3R, MC4R, MCAM, MCL1, MCM2, MCM7, MCOLN1,
MCRS1, MDC1, MDM2, MDM4, ME1, MECOM, MECP2, MED19, MEF2A, MEF2C, MEFV, MEIS2, MEIS3, MEN1, MERTK, MET, MFGE8, MFN1, MFN2, MGAT5, MGMT, MGP, MHS2, MICA, MICAL3,
MICB, MID1, MIEF1, MIF, MIG7, MIR1-1, MIR100, MIR106B, MIR10B, MIR122, MIR1260B, MIR128-1, MIR130A, MIR130B, MIR132, MIR133A1, MIR137, MIR140, MIR141, MIR143, MIR145, MIR146B, MIR152, MIR155, MIR15A,
MIR16-1, MIR17, MIR181A1, MIR181A2, MIR192, MIR195, MIR196A1, MIR196A2, MIR19A, MIR200A, MIR200C, MIR203A, MIR205, MIR20A, MIR21, MIR210, MIR211, MIR212, MIR22, MIR221, MIR222, MIR223, MIR24-1, MIR26B, MIR27A,
MIR27B, MIR2909, MIR29A, MIR30C1, MIR31, MIR326, MIR33A, MIR33B, MIR34A, MIR34C, MIR372, MIR375, MIR451A, MIR491, MIR497, MIR520C, MIR601, MIR612, MIR629, MIR636, MIR637, MIRLET7A1, MIRLET7B, MIRLET7C, MIRLET7G,
MKI67, MLC1, MLH1, MLLT10, MLLT11, MMAB, MMACHC, MME, MMP1, MMP10, MMP11, MMP12, MMP13, MMP14, MMP19, MMP2, MMP21, MMP26, MMP3, MMP7, MMP8, MMP9, MN1, MPL, MPO,
MPV17, MPZ, MRPS16, MRPS22, MRPS5, MRTFA, MS4A1, MS4A2, MSH2, MSH6, MSI1, MSMB, MST1, MSTN, MSX2, MT-ND1, MT-TM, MT-TV, MT1A, MT2A, MT3, MTA1, MTHFR, MTHFS, MTNR1A,
MTNR1B, MTOR, MTR, MTRNR2L1, MTRR, MTTP, MTX1, MUC1, MUC2, MUC3A, MUC4, MUC5AC, MUC5B, MUTYH, MX1, MYB, MYBPC3, MYC, MYCN, MYD88, MYH9, MYL12B, MYL4, MYL7, MYO1G,
MYO5A, MYOC, MYOF, MYRIP, MZF1, NAB1, NABP2, NACC1, NADSYN1, NAMPT, NANOG, NAT1, NAT2, NAT8, NBN, NBPF3, NCAM1, NCF1C, NCF2, NCK1, NCOA3, NCOA4, NCOR2, NCR1, NCR3,
NCR3LG1, NDC80, NDEL1, NDN, NDST1, NDUFA1, NDUFA13, NEDD4, NEDD8, NEDD9, NEFL, NELL1, NELL2, NEO1, NEUROG1, NEWENTRY, NF1, NF2, NFATC2, NFE2L2, NFKB1, NFKB2, NFKBIA, NFKBIB, NGF,
NGFR, NHEJ1, NHERF1, NHS, NIBAN2, NIPAL4, NIPSNAP1, NKX2-1, NKX2-5, NLGN4Y, NLRP12, NLRP3, NME1, NNMT, NOD1, NOD2, NODAL, NOG, NOL3, NOLC1, NOP53, NOS1, NOS1AP, NOS2, NOS3,
NOSTRIN, NOTCH1, NOTCH3, NOTCH4, NOVA2, NOX1, NOX4, NOX5, NPAS2, NPC1, NPC2, NPHP1, NPHS2, NPM1, NPPA, NPPB, NPR2, NPS, NPSR1, NPTX1, NPTX2, NPTXR, NPY, NPY1R, NPY2R,
NQO1, NR0B1, NR0B2, NR1H3, NR1H4, NR1I2, NR1I3, NR3C1, NR3C1P1, NR3C2, NR4A1, NRAS, NRF1, NRG1, NRG2, NRIP1, NRP1, NRXN1, NSF, NT5DC1, NTF3, NTF4, NTHL1, NTN4, NTRK1,
NTRK2, NTS, NTSR1, NUCB2, NUP155, NUP210, NUP98, NUPR1, OAS1, OCA2, OCIAD1, OCLN, OCRL, OGA, OGG1, OGT, OLR1, OPA1, OPN1SW, OPRM1, ORAI3, ORC4, ORM1, ORMDL3, OSBPL7,
OSM, OTOF, OXT, OXTR, P2RX1, P2RX2, P2RX3, P2RX7, P2RY1, P2RY12, P2RY2, P2RY4, P2RY6, PA2G4, PABPC1, PABPN1, PAEP, PAFAH1B1, PAFAH1B2, PAFAH1B3, PAH, PAK1, PAK2, PAK4, PALB2,
PALM3, PANX1, PAPOLG, PAPPA, PARK16, PARK7, PARP1, PAWR, PAX6, PAX8, PAX9, PCBP2, PCBP3, PCDH8, PCIF1, PCLAF, PCLO, PCNA, PCSK1, PCSK9, PDCD1, PDCD4, PDCD5, PDCD6IP, PDE2A,
PDE4A, PDE4D, PDE8A, PDE8B, PDGFB, PDGFC, PDGFRB, PDHA1, PDK2, PDK4, PDLIM5, PDPN, PDX1, PDYN, PDZD2, PEA15, PEBP1, PECAM1, PEPD, PER2, PER3, PFKFB3, PFKFB4, PFN1, PGC,
PGF, PGGT1B, PGK1, PGR, PHF8, PHLDA1, PHLPP1, PHLPP2, PHOX2B, PI3, PIAS1, PIAS3, PICALM, PICK1, PIDD1, PIK3CA, PIK3CG, PIK3R1, PIM1, PIM2, PIN1, PINK1, PINX1, PITPNM1, PITX2,
PKD1, PKD2, PKIB, PKM, PLA2G2A, PLA2G7, PLAC8, PLAT, PLAU, PLAUR, PLCB1, PLCE1, PLCL1, PLD1, PLEKHO1, PLG, PLIN1, PLK1, PLK3, PLN, PLP1, PLTP, PLXNB1, PLXNB3, PMAIP1,
PMEL, PML, PMP22, PNPLA1, PNPLA2, PNPLA3, PNPO, PNPT1, POLB, POLD3, POLE, POLG, POLH, POLK, POLL, POLQ, POLR2A, POLR3G, POMC, PON1, PON2, POR, POSTN, POT1, POU1F1,
POU2F1, POU2F2, POU2F3, POU3F1, POU3F4, POU4F1, POU5F1, PPARA, PPARD, PPARG, PPARGC1A, PPBP, PPIA, PPID, PPP1CB, PPP1R13B, PPP1R13L, PPP1R16B, PPP1R1B, PPP1R1C, PPP1R3A, PPP2CA, PPP2R1B, PPP3CB, PRC1,
PRCP, PRDM1, PRDM2, PRDX4, PRINS, PRKAA1, PRKAA2, PRKAB1, PRKACA, PRKACB, PRKACG, PRKAG3, PRKCA, PRKCB, PRKCD, PRKCE, PRKCQ, PRKCZ, PRKD1, PRKD3, PRKDC, PRKG1, PRKG2, PRKN, PRL,
PRLR, PRNP, PROC, PROCR, PRODH, PROKR2, PROP1, PRORP, PROS1, PROZ, PRPF19, PRPF31, PRPF8, PRRC2A, PRSS2, PRSS3P2, PSCA, PSEN1, PSIP1, PSMC3, PSME3, PSPH, PSRC1, PTAFR, PTBP1,
PTEN, PTGDR2, PTGDS, PTGER1, PTGER2, PTGER4, PTGES, PTGIS, PTGS1, PTGS2, PTH, PTH1R, PTHLH, PTK2, PTK2B, PTK6, PTMA, PTN, PTPA, PTPN1, PTPN11, PTPN22, PTPN6, PTPRA, PTPRC,
PTPRJ, PTPRZ1, PTTG1, PTX3, PUM1, PXN, PYCARD, PYGM, PYHIN1, PYY, RAB1A, RAB34, RAB35, RAB5A, RAB7A, RAC1, RACK1, RAD1, RAD23A, RAD51, RAD51AP1, RAE1, RAF1, RAMP1, RANBP2,
RAP1A, RAPGEF3, RARB, RARRES2, RASGRP2, RASSF1, RASSF5, RB1, RBM38, RBM4, RBMS3, RBMX, RBP1, RBP4, RBPJ, RCAN1, RCBTB1, RECK, REG1A, REL, RELA, RELB, RELN, REN, RET,
RETN, RFXANK, RGN, RGS19, RGS2, RGS4, RGS5, RHCE, RHD, RHO, RHOA, RHOC, RLN1, RMRP, RNASE3, RNASEH2B, RNASEH2C, RNASEL, RND3, RNF114, RNF14, RNF2, RNF43, RNF5, RNH1,
RNLS, RNU1-4, ROBO1, ROCK1, ROCK2, ROPN1, RPA1, RPE65, RPL10, RPLP1, RPLP2, RPS16, RPS27A, RPS5, RPS6KA5, RPS6KB1, RREB1, RS1, RSAD2, RSPO1, RTN3, RTN4, RUNX1, RUNX1T1, RUNX2,
RXFP1, RXFP2, RXRA, RYR1, RYR2, RYR3, S100A10, S100A4, S100A7, S100A8, S100A9, S100B, S1PR1, SAA1, SAA2, SAMHD1, SAT1, SATB1, SAV1, SCAP, SCARB1, SCD, SCD5, SCG5, SCGB1A1,
SCGB2A2, SCGB3A2, SCN1A, SCN2A, SCN4A, SCN5A, SCN9A, SCNN1A, SCNN1B, SCO2, SCP2, SCRIB, SCT, SDC1, SDC2, SDC4, SDHB, SDHD, SEC14L2, SEC16B, SEC61A1, SELE, SELENOT, SELL, SELP,
SELPLG, SEMA3A, SEMA3F, SEMA4D, SEMG1, SEMG2, SENP1, SENP2, SENP3, SERBP1, SERINC2, SERPINA1, SERPINA12, SERPINA3, SERPINA6, SERPINB2, SERPINB3, SERPINB5, SERPINC1, SERPINE1, SERPINE2, SERPINF1, SERPING1, SERPINH1, SERPINI1,
SESN3, SET, SETX, SFN, SFRP1, SFTPA1, SFTPA2, SFTPD, SGK1, SGK2, SGK3, SGTA, SH2B1, SH2B3, SH2D1A, SH3BGRL, SH3PXD2A, SHANK2, SHANK3, SHBG, SHC3, SHH, SHOX, SIAH1, SIAH2,
SIGIRR, SIGMAR1, SIRPA, SIRT1, SIRT3, SIRT7, SIVA1, SKI, SKIC2, SKP2, SLAMF1, SLAMF6, SLAMF7, SLC10A2, SLC11A1, SLC11A2, SLC12A1, SLC12A2, SLC12A3, SLC12A4, SLC12A5, SLC12A6, SLC12A7, SLC16A4, SLC17A1,
SLC17A5, SLC18A2, SLC19A2, SLC1A1, SLC1A2, SLC1A6, SLC22A1, SLC22A2, SLC22A4, SLC22A5, SLC22A6, SLC22A8, SLC25A5, SLC26A4, SLC26A6, SLC29A1, SLC2A1, SLC2A3, SLC2A4, SLC2A9, SLC39A1, SLC39A14, SLC39A6, SLC39A8, SLC47A1,
SLC47A2, SLC4A1, SLC4A1AP, SLC4A4, SLC4A5, SLC4A7, SLC5A1, SLC5A5, SLC5A6, SLC6A11, SLC6A2, SLC6A3, SLC6A4, SLC6A8, SLC7A2, SLC7A5, SLC9A1, SLC9A2, SLC9A3, SLCO1A2, SLCO1B1, SLCO1B3, SLCO1C1, SLCO2B1, SLCO5A1,
SLIT2, SLIT3, SLPI, SLU7, SLURP1, SMAD1, SMAD2, SMAD4, SMAD5, SMAD7, SMARCA1, SMARCAL1, SMC1A, SMG8, SMN2, SMO, SMPD1, SMPD2, SMURF1, SNAI1, SNAI2, SNAP25, SNAP91, SNCA, SNCAIP,
SNRPE, SNX1, SNX2, SOCS1, SOCS3, SOD1, SOD2, SOD3, SORCS1, SORL1, SORT1, SOST, SOSTDC1, SOX18, SOX2, SOX9, SP1, SP110, SP3, SP7, SPAG5, SPAG9, SPARC, SPHK1, SPI1,
SPIB, SPINK5, SPINT1, SPO11, SPP1, SPRY1, SPRY2, SPRY4, SQSTM1, SRC, SRD5A1, SRD5A2, SREBF1, SREBF2, SRF, SRSF4, SRSF9, SST, SSTR1, SSTR2, SSTR3, SSTR4, SSTR5, ST14, ST8SIA1,
STAR, STARD3, STAT1, STAT2, STAT3, STAT5A, STAT6, STH, STIP1, STK11, STK33, STMN1, STMN3, STOX1, STS, STUB1, STX1A, STX3, STXBP1, STXBP2, SULF1, SULF2, SULT1A1, SULT2A1, SUMF1,
SUMO1, SUMO2, SUMO4, SUOX, SURF4, SYCP3, SYK, SYN1, SYN3, SYNCRIP, SYT1, SYT7, SYVN1, TAAR6, TAC1, TACC2, TACR1, TACSTD2, TAF15, TANK, TAOK1, TAP1, TAP2, TAPVR1, TARDBP,
TBC1D1, TBC1D4, TBC1D8, TBCC, TBCE, TBCEL, TBL1Y, TBX21, TBX22, TBXAS1, TBXT, TCAP, TCF3, TCF7L2, TCN2, TDG, TEC, TERC, TERT, TET2, TF, TFAP2A, TFAP2B, TFAP2C, TFCP2,
TFF1, TFF2, TFF3, TFG, TFPI, TFPI2, TFRC, TGFA, TGFB1, TGFB2, TGFB3, TGFBI, TGFBR1, TGFBR2, TGFBR3, TGM1, TGM2, TGM5, TH, THAP1, THBD, THBS1, THPO, THRB, TIGAR,
TIMP1, TIMP2, TIMP3, TIPE2, TIPRL, TIRAP, TJP1, TK1, TLE1, TLR10, TLR2, TLR3, TLR4, TLR5, TLR6, TLR7, TLR9, TLX3, TM2D1, TM6SF2, TMBIM6, TMEFF2, TMEM39A, TMEM43, TMEM8B,
TMPRSS15, TMPRSS2, TMPRSS3, TMPRSS6, TNF, TNFAIP3, TNFAIP6, TNFRSF10A, TNFRSF10B, TNFRSF11A, TNFRSF11B, TNFRSF12A, TNFRSF13C, TNFRSF14, TNFRSF17, TNFRSF1A, TNFRSF1B, TNFRSF25, TNFRSF4, TNFRSF6B, TNFRSF8, TNFRSF9, TNFSF10, TNFSF11, TNFSF12,
TNFSF13, TNFSF13B, TNFSF14, TNFSF15, TNMD, TNNC1, TNNI1, TNNI3, TNNT2, TNNT3, TNS2, TOB1, TOLLIP, TOM1L1, TOP1, TOP2A, TOPBP1, TOR1A, TOX3, TP53, TP53AIP1, TP53BP1, TP53BP2, TP63, TP73,
TPH1, TPH2, TPM1, TPM2, TPMT, TPO, TPT1, TRA, TRAF1, TRAF2, TRAF3IP2, TRAF3IP3, TRAF6, TRAIP, TRAPPC9, TRB, TREH, TREM2, TRHR, TRIB1, TRIB3, TRIM27, TRIM5, TRIO, TRIP6,
TRMT10C, TRO, TRPA1, TRPC1, TRPC6, TRPM4, TRPM7, TRPS1, TRPV1, TRPV2, TRPV4, TRPV5, TRPV6, TSC1, TSC2, TSC22D1, TSG101, TSHR, TSLP, TSPO, TSPY1, TTC12, TTPA, TTR, TTTY4,
TWIST1, TXN, TXNDC5, TXNIP, TYK2, TYMP, TYMS, TYR, TYRP1, UBASH3A, UBC, UBE2C, UBE3A, UBQLN1, UBR5, UCHL1, UCN, UCN3, UCP1, UCP2, UCP3, UGCG, UGT1A, UGT1A1, UGT1A7,
UGT1A8, UGT1A9, UGT2B15, UGT2B17, UGT2B7, UHRF2, ULBP1, ULBP3, UMOD, UMPS, UNG, UPB1, UQCC1, UROD, USF1, USF2, USH1C, USH1G, USH2A, USP13, USP15, USP18, USP2, USP26, UTP4,
UTRN, UTS2, VAPB, VASH1, VASP, VAV1, VCAM1, VCAN, VCP, VDAC1, VDR, VEGFA, VEGFC, VEGFD, VHL, VILL, VIM, VIP, VIPAS39, VIPR1, VIPR2, VKORC1, VLDLR, VPS13C, VPS35,
VPS4B, VRK2, VSNL1, VSX2, VTCN1, VTN, VWF, WARS1, WAS, WASL, WDHD1, WDR5, WDR72, WEE1, WFDC2, WFIKKN2, WFS1, WIF1, WNK1, WNK3, WNK4, WNT1, WNT16, WNT3A, WNT5A,
WRN, WT1, WWC1, WWOX, XAF1, XBP1, XDH, XIAP, XPC, XRCC1, XRCC3, XRCC4, XRCC5, YAP1, YWHAE, YWHAQ, YY1, ZAP70, ZBTB17, ZBTB4, ZDHHC8, ZEB1, ZFAND2B, ZFP36, ZFP69,
ZIC1, ZIC3, ZMIZ1, ZMYND10, ZNF133, ZNF148, ZNF268, ZNF282, ZNF703, ZNF764, ZNF804A, ZPBP, ZPBP2
